Disease: GROWTH RETARDATION, INTELLECTUAL DEVELOPMENTAL DISORDER, HYPOTONIA, AND HEPATOPATHY
Species: Homo sapiens
Database: Rat Genome Database disease ontology annotations
Description: An autosomal recessive multisystem disorder characterized by intellectual disability, poor overall growth, hypotonia, and variable liver dysfunction. GRIDHH is caused by compound heterozygous mutation in the IARS gene on chromosome 9q21. (OMIM)
Identifier: DOID:9002230
Synonyms: GRIDHH; IARS1-related condition
Parent terms: is a intellectual disability; is a liver disease; is a Muscle Hypotonia; is a Growth Disorders
Evidence codes: IAGP association of genotype and phenotype

Genes annotated directly (1):
- IARS1 (isoleucyl-tRNA synthetase 1): IAGP from ClinVar; IAGP from OMIM; IAGP from ClinVar PMID:24706940; 3 more
